AP1S1
Homo sapiens, miEAA, NPInter mature

microRNAs (56):
hsa-miR-888-3p, hsa-miR-302d-3p, hsa-miR-221-3p, hsa-miR-4326, hsa-miR-623, hsa-miR-23c, hsa-miR-29a-3p, hsa-miR-488-3p, hsa-miR-1-3p, hsa-miR-130b-3p, hsa-miR-331-3p, hsa-miR-1279, hsa-miR-154-3p, hsa-miR-101-3p, hsa-miR-130a-3p, hsa-miR-194-3p, hsa-miR-204-5p, hsa-miR-29c-3p, hsa-miR-608, hsa-miR-612, hsa-miR-23b-3p, hsa-miR-378a-3p, hsa-miR-9-3p, hsa-miR-1302, hsa-miR-2861,
hsa-miR-139-3p, hsa-miR-33a-3p, hsa-miR-1243, hsa-miR-1912-3p, hsa-miR-3190-5p, hsa-miR-600, hsa-miR-29b-2-5p, hsa-miR-582-3p, hsa-miR-520h, hsa-miR-4278, hsa-miR-3162-5p, hsa-miR-31-3p, hsa-miR-302b-3p, hsa-miR-520g-3p, hsa-miR-670-3p, hsa-miR-98-5p, hsa-miR-3153, hsa-miR-100-3p, hsa-miR-874-3p, hsa-miR-211-5p, hsa-miR-613, hsa-miR-23a-3p, hsa-miR-490-3p, hsa-miR-363-3p, hsa-miR-206,
hsa-miR-4298, hsa-miR-489-3p, hsa-miR-1321, hsa-miR-149-3p, hsa-miR-146b-3p, hsa-miR-935
